Organism: Homo sapiens
Source: DIANA-TarBase v9

Targets supported by Chimeric fragments (98):
ACP1, AFTPH, AGO2, AMD1, AP1G1, ARIH2, ATP5MF, BAZ1A, BBX, BSG, C18orf32, C5orf24, CERS2, CNOT1, COL4A1, COMMD6, CSTB, DIAPH1, DNAJB9, DPAGT1, DPP9, ECHDC1, EIF4A2, ENOPH1, FAR1,
FBXO5, FKBP4, FOXA1, FOXC1, FYRD1, GATA3, GATA6, GFPT1, GPBP1L1, H2AC20, HINT3, HNRNPU, IFNAR2, KCTD12, KPNA2, LDHA, LMNB1, LRRC58, MANEA, MED13, MORF4L1, MRPL1, MT-CO1, NDUFS5, NEFL,
NFAT5, NFIB, NKTR, NUCKS1, NUFIP2, NXPH4, PEAK1, PELP1, PHF13, PLEKHA3, PPP1CC, PSMD12, PSMD8, RASSF3, RCN2, RCOR1, RHOA, RNASEK, RPL22L1, RPL8, RSL1D1, RYBP, SARS1, SELENON, SLC22A23,
SLFN11, SRPK2, TAF5L, TENT2, THAP11, TKT, TMEM179B, TULP4, UBE2Q2, UBN2, USP12, USP31, WASF2, WBP4, WDR74, WLS, ZFHX4, ZFR, ZFYVE26, ZIC2, ZIC5, ZNF367, ZNF711

Targets supported by Chimeric fragments, PAR-CLIP (2):
IGF1R KLHL15

Targets supported by HITS-CLIP (8):
ARHGEF7, ATN1, DNAJB5, JADE3, SETBP1, TNFAIP3, VPS35, YEATS2

Targets supported by PAR-CLIP (45):
AGO1, ATF7IP, CCDC141, CCND2, CCNT1, CD74, CEP131, CLTC, CREBZF, DDX17, DDX49, DR1, EP300, FEM1C, GORASP2, GSK3B, H4C1, HMCN1, HMGB2, KEAP1, LCP2, MAP1B, MATR3, NDUFV2, PCF11,
POTEE, PRKAR1A, PRRC2C, PSMC1, PTGES3, PUM1, PURA, PWWP2A, RC3H1, RPGRIP1, SHCBP1, SMG8, SON, SRSF4, SSBP1, SYF2, TOPBP1, TTYH3, UBXN7, ZBTB41

microRNA: hsa-miR-378b
